Combined immunodeficiency due to dimerization defective IKAROS mutation
Homo sapiens, Orphanet rare diseases and associated genes

Identifier: ORPHA:695172
Parent terms: is a Inherited cancer-predisposing lymphoproliferative syndrome; is a Combined immunodeficiency with low B cells and hypogammaglobulinemia

Associated genes (1):
- IKZF1 (IKAROS family zinc finger 1): disease-causing germline mutation(s), PMID:32845957
